chromosome, subtelomeric region (GO:0099115)
Homo sapiens, miEAA, GO Annotations indirect mature

microRNAs (14):
hsa-miR-129-5p, hsa-miR-17-5p, hsa-miR-200a-3p, hsa-miR-200c-3p, hsa-miR-21-5p, hsa-miR-218-5p, hsa-miR-30a-5p, hsa-miR-320e, hsa-miR-331-3p, hsa-miR-342-5p, hsa-miR-34a-5p, hsa-miR-615-3p, hsa-miR-6505-5p, hsa-miR-7850-5p
